RVE1 (AT5G17300) (part 3 of 6)
Arabidopsis thaliana, AGRIS AtRegNet

DAP-seq targets, PMID 27203113, continued:
SR45a, AT2G29840, GSTU19, AT4G14720, QWRF8, AT3G27410, AT2G15930, AT5G03500, TOP1ALPHA, AT4G10845, MIR173, AT5G40910, AT1G72700, ENODL22, M17, AT4G16410, ZFP8, AT1G26090, NAC010, AT2G31215, AT3G56060, MIM, AT2G03260, AT5G11660, AT3G20360,
AT3G15610, NAS2, AT3G17225, AT1G36350, AT5G42210, AT4G29710, AT1G51440, OEP16-3, AtMYB103, AT3G56350, CAM7, AT5G28235, AT5G16030, AT5G46960, AT1G16940, AT2G05950, AT2G16220, AT3G42190, TOPP6, AT2G26340, AT1G31490, AT2G43760, CTF2B, AT2G43386, AT1G62863,
AT5G39790, PEX4, AT1G32660, MLP168, AT1G52320, AT1G12600, AT1G52490, DIR5, LARP6c, AO, AT5G35340, P40, AT4G32750, AT1G44030, NAPRT1, AT5G41130, AT1G65690, AT4G29440, AT1G70130, UCN, AT4G13100, MUM2, GPX8, ADF11, WIH1,
MIR416, AT1G19320, cdc2cAt, AT5G23665, KEG, AT2G33720, GOX3, AT3G43715, FAD6, FAF4, AT1G07485, AT1G36936, HIPL2, AT4G30170, AT3G45190, AT2G12660, SHN1, AT2G41580, HMGB3, PUP17, AT2G16385, AT2G13145, PHT2;1, AIF1, KP1,
KCS10, EMB3111, AT3G50651, ACR9, AT2G21630, AT2G36280, PMR6, AT3G21755, GRF11, AT1G48325, SIM, AT3G60750, PRMT11, AT5G65860, AT2G22620, AT2G28790, AT3G02160, AT5G32690, HAP8, AT5G45120, AT2G39920, AT4G39420, AT1G62650, AT2G05610, ABCG21,
GSTF12, AT3G59710, AT1G20640, AT5G28830, RTL1, TLP5, AT5G10850, TKI1, AT1G66460, AT4G07330, CHAL, LOX5, GA3, UBA 2, AT5G46530, AT3G14320, COL9, G3Pp5, AT1G33120, AT2G36350, TBL33, MIR169i, AT1G54500, MSL5, AT1G56210,
AT1G24010, AT1G58643, AT2G43371, AT1G35465, AT5G47090, ZPR3, AT4G01575, ORA59, AT1G44835, AT1G77280, GT18, AT2G11530, AT2G38580, AT1G77525, PLP5, 4CL3, LHCB4.2, FU, IQD12, HDG10, AT5G38192, PP2-A15, AT2G20050, emb2410, AT5G67340,
AT1G54410, AT1G23980, AT1G22490, AT3G43170, AT4G10870, AT4G13590, AT4G24140, AT1G32250, AT4G05631, BZIP49, DEG4, GAUT15, AT4G33280, AT2G47890, AT2G07240, MGT5, TH7, AT3G49560, AT2G10970, AT4G39810, AT5G04550, AT5G45085, AT4G28840, AT5G37420, AT3G55020,
AT5G58900, AT3G04480, AT2G29995, AT3G60180, IAA11, DGR2, AT4G03565, SUVH5, AT3G43900, AT1G31220, AT4G27610, AT1G18470, AT4G18220, AT5G41060, PRF1, AT1G14048, CID9, AT2G11190, UGP1, LPD1, PDIL5-4, AT1G34090, AT2G31700, CRK19, AT4G08190,
AT2G36410, HSF A4A, RDUF1, AT2G32640, ELF4-L4, AT3G07030, BCCP2, ABO5, AT1G07440, PIN8, AT5G25300, AT2G19200, AT1G06500, AT5G27400, BEE1, AT5G29560, PCS1, LRX2, AT3G50925, AT5G50860, AT4G16000, AT5G63230, SAR1B, PHT4;3, AT5G32702,
scpl46, ENODL5, ACLB-2, HSFA1D, AT2G06125, AT1G43883, UGT74F1, AT2G38150, WRKY42, PDLP7, AT2G20380, AT4G37530, AT2G13422, AT1G41810, MAP70-1, AT1G47730, AT5G08520, AT5G54865, AT5G37383, IRX6, AT4G22870, AT3G44264, PAL4, AT1G73210, AT1G49960,
PUP6, AT3G62560, PTAC15, AT3G32360, AT4G30020, TOC1, AT5G39980, AT2G16005, KCS16, AT3G20640, AT3G46960, SMU2, LCR73, HSFA8, ABCA1, AT4G24030, AT5G26260, LCR48, MEE18, PNT1, AT2G04925, ACX3, FBL17, AT5G08440, AT1G56030,
AT5G42635, AT3G43833, AT2G19400, AT4G18870, DMP1, MLP-300B, AT4G22620, AT1G50890, AT1G42470, AT2G29430, AT2G12720, AT2G06830, MIR172a, AT5G06220, AT2G13830, AT1G03070, AT1G75200, MOS7, AT4G08076, AT2G19980, CLE2, MSL3, AT5G28897, YY1, WRKY25,
AT3G44235, AT3G07025, AT1G69280, AT5G48710, NIG, AT1G34041, MCT1, AT1G64470, PFA-DSP4, DET1, PRXCB, AT3G53100, AT5G16730, AT4G17140, JAZ10, SVR7, AT2G06902, DCL4, AT3G25805, ARF3, JOSL, AT3G59923, CYCP4;1, AT4G02090, IBS1,
AT2G23790, AT1G14455, MTM2, AT4G23510, AT5G28710, AT1G50790, sks7, PRP40B, AT5G43680, AT1G49180, OLEO4, AT1G65485, PPR596, MGT2, AT1G51172, STZ, RPN1B, GUS2, ARA-2, AT5G08305, AT1G55535, ACO3, AT5G49130, AT1G74770, AT5G54370,
HCF136, LCR24, NIP1;2, FMO, AT1G70820, AT1G05370, AT5G44260, AT5G67390, AT4G13360, FIB2, AT1G33260, AT5G59020, ABCB2, MIR156d, AT1G47370, AT5G32619, AT1G28135, AT5G55290, AT3G32894, AT4G23080, AT3G21770, AT2G39870, AT5G10800, LEA3, AT4G28815,
BCP1, AT5G59170, PERK4, AT1G58040, SFGH, HYR1, LKP2, AT3G42722, AT2G29970, AT5G42235, AT2G03380, AT5G57340, AT1G01150, AT5G45560, AT2G14605, TRM13, AT4G25410, AT2G38840, CCB3, GA2OX2, AT1G20030, SRF7, ACP2, BAM7, QUL1,
AT2G42460, AT3G04140, DEK1, AT1G30090, AT4G13070, AT4G04316, AT3G49160, AT3G54040, GCS1, AT4G29654, mSFC1, AT3G17250, AT5G02180, ASG8, AT1G34095, AT1G72070, AT5G56480, PUM8, AT1G12960, ZW2, AT2G46192, AT3G52260, MYB19, MYB115, AT5G41490,
AT3G04330, AT3G13662, RL1, DAZ3, MAP1D, AT1G19040, AT2G40120, AT1G63560, AT2G22070, AT3G29635, GH9B17, RABA1e, PERK8, AT2G04300, AT3G44245, AT3G26240, AT3G30416, AGL79, AT2G07185, AT2G20780, AT4G16610, GLR2.6, WRKY71, AT4G05290, UTR2,
MRL7-L, AT5G52690, TT5, AT1G48740, DJ1D, AT1G67330, NPH3, AT4G19450, AT3G44425, AT3G62010, AT2G43200, AT5G48900, AT3G52990, AT3G44757, AT3G43310, LGT8, MEE8, AT1G36490, TAT7, YAB3, MUG7, CP29, AT2G14860, EXO70H5, AT5G46970,
AT1G18910, AT3G19100, FNR2, HSP91, AT5G65166, AT5G28730, THO5, ESD4, AT1G13460, AT3G54930, AT5G40900, CBF1, AT5G11080, PIRL3, GDPD2, AT3G53075, EXLA3, Tudor1, AT3G60760, AT2G07770, AT2G09960, AT5G44770, HMA1, CYP86A1, AT1G70420,
ABCG37, CYP705A28, AT2G25590, ECS1, AT5G46230, HYP1, UGT71B5, AT1G03640, mMDH2, LCR36, AT2G17525, RTFL1, ZAT6, NRPC1, LCR27, AT2G28600, AT5G65580, CCR1, AT5G29635, AT1G17145, ABCG30, TH9, AT5G58150, AT2G19893, TCP15,
AT1G46192, AT3G11740, SIP2, AT1G65280, AT1G05780, AT5G49690, AT5G44565, AT4G15053, AT1G54020, AT5G45640, AT2G45670, AT2G29800, ATR, AT3G01940, ATBFRUCT1, DHNAT2, AT2G02660, AGL43, BLH3, GTL1, AT2G37610, HTA6, AT3G60980, EPR1, AT4G07747,
AT1G62270, AT2G17064, AT3G21680, RAD51B, AT5G12043, AT3G60440, AT5G65500, AT2G09970, LAC16, PLPB, AT1G13635, AT5G45950, AT1G11362, AT3G30722, AT2G45840, AT3G07840, ETR1, AT1G57730, AT4G11400, CER3, AARE, AT2G47250, AT5G17370, CYP96A9, CWLP,
AT1G48640, CYCB3;1, EMB2759, CYCD3;1, AT2G25130, AT2G22120, SYNC1, AT1G06610, AT5G61040, SUMM2, AT4G37445, AT2G29670, BGLU47, HAC5, PDIL5-2, AT4G23350, PRB1, AT4G14650, RUB1, AT3G42052, AT1G49500, AT2G14535, SIP1A, AT1G24040, AT3G53830,
PDC2, AT3G05220, TAS1A, SSI2, SPL7, AT4G23050, DCP2, AT2G41170, PYL3, AT4G16880, AT5G31905, AT3G15530, AT1G30020, AT5G54450, ATK4, EXO70H2, AT4G19980, MGP1, AT4G06535, AT3G30160, AT5G16210, AT5G05840, scpl25, AT4G05170, FBW2,
ATG12A, AT4G36460, AT3G14030, ENT6, EDA24, AT3G13225, AT3G14855, AT5G26262, mtHsc70-1, SWN, AT3G15357, RALFL8, AT1G62850, AT1G66930, CAMS1, HSI2, BGAL8, AT1G36675, AT2G24240, AT3G47020, 3xHMG-box2, AT5G43175, AT2G10720, AT4G22650, AT4G26170,
AT1G22250, IAGLU, AT3G19320, AT5G25170, LIG1, AT3G45673, MFP1, AT1G26240, AT5G33200, AT2G30050, ARI16, TBL22, MEE50, BAG6, AT2G28080, AT1G65490, AT1G61850, AT2G43880, AT3G59290, PAO4, AT1G30820, AT5G26731, AT1G15970, AT1G10657, AT5G53740,
MAP65-9, AT2G38630, AT4G04313, GLYI4, AT3G45275, AT2G12920, AT1G36305, NCED4, AT5G01010, AT3G42115, AT1G18490, AT1G44542, AT2G14796, HOL2, AT4G16900, AT1G77890, CDF1, RHM1, AT1G12672, AT5G42250, AT4G38310, CYTC6A, AT2G44970, AT1G07680, AT1G75260,
AT3G14960, AT1G54650, RALFL4, AT2G33509, AT5G47435, AT1G52600, AT5G25757, EXPA5, NCED2, AT3G16930, TOM2A, NRT2.3, TAS3b, GTR1, AT2G03410, AT5G02220, AT1G56230, AT5G47170, AT1G61097, AT5G46440, ABF4, AT5G38212, AT1G61190, AT4G08680, AT5G53240,
AT5G53540, AT1G31300, ENT7, AT4G11580, AGL18, RRP41L, SPS2, AT5G03030, AT4G01210, HB21, AT2G35605, AT2G15440, SPCH, AT2G01023, PRMT10, AT5G51105, VAD1, CSP41A, PYK10, AT2G13470, AT4G37440, B160, AT5G24220, AT5G49410, AT1G14930,
AT5G50012, AT1G05430, SNM1, PHYC, AT4G14740, AT2G37420, NAC088, AT5G12420, AT5G52950, AT4G33290, AT4G32340, AT5G59760, UAP56b, CKX4, AT3G50895, AT3G05602, CINV2, AT5G28210, AT3G49350, AT4G22900, AT5G27947, AT4G38520, IP5PII, AT1G37038, AT1G70120,
AT1G72210, AT5G28960, UMAMIT32, AT1G16820, AT1G69526, AT2G39300, AT5G67245, AT5G13880, AT3G59370, AT1G70640, BGLU45, AT2G36220, AT5G38940, AT4G14470, AT5G50350, AT3G42350, UBC26, AT3G13140, AT1G07550, AT3G47980, WDR5b, AT5G54130, AT2G44820, AT1G62070, AT4G12130,
AT3G56050, AT5G62576, AT2G38570, ELF4-L2, AT3G43546, ALDH3F1, AT1G44780, AT3G50580, cycp3;1, PGAZAT, AGP20, ZW18, TRM33, AT5G50915, AT1G23710, AT2G03910, AT1G09500, AT1G63105, UBC8, AT2G33390, AT3G11395, AT1G74050, AT1G32040, AT5G28821, DEG7,
BIP3, PEX11B, GH3.17, AT5G03590, AT3G42245, PDE135, AT4G08310, MED21, AT3G60690, AT4G10360, CDI, AT1G42590, AT5G50130, AT3G58960, HIS1-3, SCY1, AT3G53270, DRP5A, PRR1, AT3G15200, AT4G19420, SCPL45, AT4G05635, AT2G28990, AT4G39760,
AT1G53340, IGMT5, ERO1, AT2G01667, AT4G37620, AT3G10770, AT3G30170, AT2G09187, AT1G36450, DAN1, AT4G04426, AT5G28200, AT4G31230, LOX1, AT5G36930, AT3G43360, AT5G46610, AT1G34575, AT4G39700, CMT2, AT4G32285, AT2G41910, AT3G30391, TET5, AT1G17665,
AtPOT1b, AT4G18425, MEE27, MCM9, GOA, AT5G46640, AT3G17020, AT3G21810, AT3G58290, bZIP7, NPSN12, AT1G17680, AT1G09195, DYW1, AT5G22040, AT4G09587, AT1G33780, AT5G66580, CHX24, AT4G19510, AT1G64190, AT5G28996, HEXO3, emb1220, AT1G75890,
AT4G33810, AT1G71870, LCR7, AT3G06142, AT2G09830, XTH3, AT4G13455, AT1G60095, IPT4, AT3G42186, GLX2-1, AT1G64150, IAA2, AT3G32035, AT2G32150, AT2G46140, AT3G60380, AT1G14450, AT5G18260, AT3G49960, PLP1, SWEET17, SAR1, AT1G17780, AT3G24480,
WRKY54, WRI4, ARI7, SSL3, AT2G20270, NRT2.6, AT1G72160, AT5G46890, ATERDJ2A, AT3G45900, PFK7, AT4G32800, AT5G43105, SCL21, UNE5, AT3G31430, CIPK17, AT4G18335, UGT78D3, PLDP1, AT5G42203, PER64, AT3G45990, MYB116, AT1G12190,
MIR394a, AT1G32420, ECA4, AT1G31530, OSB3, AT5G57500, MYB65, TET6, BTS, ZW9, AT1G70505, AT1G63220, 5PTase12, AT1G54700, TRM8, XPL1, AT5G42840, AT1G76350, AT4G09300, IAA28, Cand8, WRKY7, AT5G49430, AT3G13650, AT5G28671,
AT1G42650, PMS1, AT5G40630, AT4G36580, MYB51, AT2G20060, AT1G48095, AT4G21170, RAD23C, U2.2, AT3G54150, AT1G62130, AT3G45248, AT2G37140, AT5G01760, AT1G30755, AT4G06611, AT3G62110, STY2, AT5G39493, ST4A, AT5G44470, UBC13, AT3G30727, AT5G17340,
AT4G14060, AT1G02575, AT3G27770, AT2G18010, AT5G60000, NPC5, ACR8, SK20, AT1G28310, AT3G03855, AT1G42250, AT1G49000, AT3G55780, AT5G52770, AT4G13500, AT5G14940, AT3G54450, AT1G56680, SAB, AT3G54940, AT4G01000, NF-YC7, AT3G42390, AT1G32630, AT1G21000,
LSH7, AT5G35760, BSK1, AT1G16350, AT4G01170, AT4G38080, PTAC13, CLL2, AT1G76190, CYP709B3, KIS, AT4G20006, EMB2820, AT2G36110, AT5G39910, AT5G13970, SADHU9-1, AT3G46910, AT2G05084, AT4G32050, CYP71B27, AT5G28570, AT1G63850, AT2G10405, LBD10,
AT4G07780, RTL3, AT5G43560, AT4G19633, AT1G64430, GUT15, SHM6, AT1G57590, NAC2, AT1G47705, MEKK3, IDH1, BSK5, TAF11, NF-YC11, AT1G32730, AT3G62940, AT2G23450, AT2G36550, TNO1, AT2G36180, AT5G53700, AT3G58000, AT1G29270, NAC065,
ADR1-L3, AT5G20840, ASY1, AT3G11150, AT3G44510, AT1G31072, AT5G47340, AT4G04547, AT4G22280, AGP31, AT1G22330, NST1, AT3G16565, EDS1, A/N-InvF, AT2G05632, PAB3, AT4G29700, AT5G15040, AT2G12100, EMB3147, AT5G27037, MAPKKK20, AT5G47060, AT3G19663,
UBP19, TET14, AT4G24410, CAB3, AT4G28811, UNE15, TGA6, AT4G35750, AT3G03970, MAP65-7, AT1G68930, AT3G19540, AT3G10950, XYL1, AT4G08967, AT1G26720, WSIP2, AT3G51700, AT3G49400, AT2G20320, AT3G28490, PAA1, AT5G57345, AT5G66430, AT1G56500,
AGL33, RABA6b, AT5G28073, BRC1, NRPD2A, AT3G23109, AT1G45150, AT4G24780, AT5G36937, AT3G46890, AT3G23620, AT2G24950, UBP16, AT4G07675, CBL8, ACA8, AT5G61450, NIK3, AT1G36570, AT5G51090, AT1G32410, XLG2, CSN6A, RK2, AT3G42090,
NDR1, TRM21, HAM4, AT1G15320, AT5G08760, IRT1, EMB2765, FAS2, AT3G44205, AT5G52500, NHL25, PBB2, AT5G57080, AT3G10540, ENP, AT5G17250, AT1G78760, RPL18AA, AT3G52950, AT1G22870, AT3G23245, AT2G17305, UBQ12, HB2, CHR17,
IRX9-L, AT3G28310, AT1G54920, ARP2, AT5G28580, ABCA5, AT4G10150, AT3G43146, AT3G50040, ABA3, ABCG24, AT1G07135, AT5G51380, AT1G33810, SIB1, AT5G54870, BRXL1, AT5G52065, ZIP1, NCED6, NOXY38, AT1G30050, AT5G53960, DIN11, AT2G13110,
HEMD, AT5G35425, AT5G66860, BBX28, AT2G32500, AT3G17580, AT1G54095, AT1G73066, TET3, BPM5, ALF4, AT4G17310, AT3G62630, AT1G28306, AT3G51010, AT1G36050, AT4G11190, THO7, OEP16-1, ABCB17, AT5G13140, AT5G26760, DAG2, AT1G73580, AT1G50660,
PAB7, AT4G07713, SPP1, SUA, AT5G17700, AT4G04972, CID3, AT1G79190, DFB, AT3G01300, AT4G37553, PUB19, REV3, DREB2C, AT4G20190, AT4G05370, AT4G36945, CYP705A13, AT3G29630, AFH1, AT5G38510, AT5G48430, AT5G16280, AT5G52145, AT5G03920,
GRF10, BZS1, AT5G07030, AGL87, AT5G54067, AT1G75800, AT4G14200, WRKY3, ftsh3, AT1G67640, IMS2, AT1G05410, AT2G31740, AT1G13350, CNGC15, ftsh10, CYP722A1, AT3G14517, AT5G23550, AT4G17085, AT1G34250, AT3G32112, HPL1, AT1G33440, LHCB2.1,
AT4G17850, BSK10, MIR395a, AT5G18850, AT1G49700, AT1G36650, AT3G11620, RFR1, AT5G22440, GONST2, AT2G05441, PDE329, AT2G03580, AO4, AT5G45520, IRX3, AT1G76940, AT5G04760, AT4G39060, AT3G32040, WRKY61, AT3G06880, AT1G23200, TBL14, SFP1,
AT1G33785, PAP1, AT1G65950, AT1G44941, HB31, IAA1, AT2G25970, AT1G51085, FPA, AT4G03695, AT4G13060, PHS2, MYB111, AT5G59662, AT3G45670, AT5G60800, AT5G03406, AT4G33920, AT4G33480, AT3G46880, AT5G45590, AT3G08610, AT3G26260, MAM1, AT3G21000,
AT4G18260, AT3G32373, AT1G48550, AT1G23600, AT3G29572, AT1G46048, AT5G44570, AT1G03580, PS2, BZIP27, AT1G73820, AT1G43330, AT4G06674, AT4G11375, LCR47, AT5G46720, AT1G48650, UMAMIT31, PFK3, XRN3, AT1G31040, AT1G49740, AT1G62320, AT2G07550, AT5G16090,
CYP705A3, PEI1, AT5G35607, AT4G26485, AT3G42160, PP2-A13, AT4G00290, AT2G14030, AT1G58320, AT3G32455, AT2G19790, AT5G37890, AT5G44973, AT1G32090, AT4G18000, CNI1, AT2G35050, AT4G02580, ZF2, AT1G26620, AT1G75770, TUB2, BLH6, CYP89A5, PAP19,
NSP4, CYSB, RTFL14, AT3G12710, AT3G04440, AT4G16330, AT3G07522, AT4G18650, SOS3, AT5G47420, ACC2, AT1G65032, LOX4, AT2G11220, UGE1, CP31B, BR6OX2, AT3G62370, AT1G44608, GSTF3, AT4G30380, MIR406, AT5G63280, AT5G01140, DSS1(I),
AT4G19370, TOE2, AT5G08450, AT1G40099, ZCF61, AT5G63490, TPS2, PMT2, AT4G15820, AT4G40040, AT4G02210, AT1G12230, AT3G17800, AT3G15860, AT4G18570, AT5G06670, TRZ1, TIC40, AT2G33630, AT3G15980, AT5G10235, AT2G14060, MIR166b, EIF4A-2, AT5G30520,
BG5, AT4G25280, AT4G31740, AT4G31170, AT4G12100, AT4G25370, AT1G55525, AATP1, AGL26, ECI1, RBP47A, AT5G02420, XRN2, AT3G05746, AT1G30730, NAC101, AGL48, ATG8D, AT1G10780, AT2G13320, AT1G17970, NAC075, ZPR2, AT3G23171, AT3G56260,
AT5G17350, AT1G15060, ICS2, AT4G34220, NADK2, AT2G47090, AT3G12590, AT2G46810, AT2G17055, AT4G10480, AT2G38710, AT3G08790, AT1G77830, BXL1, AT2G19730, AT2G11170, AT1G05320, UMAMIT34, BBM, TUB1, CLE22, AT1G73130, AT2G24470, AT4G24060, NAC014,
AT2G12450, AT4G15080, TRA2, CRLK1, AT2G17043, GIS2, AT4G24015, AT3G52230, SCRL3, AZI1, AT2G46250, AT3G32240, E2F3, BPC3, AT5G61445, CYP71A27, ERD7, AT5G65300, MAPKKK18, AT2G06450, AT1G24210, LTL1, AT2G31345, AT1G36320, EXPB1,
AT5G45095, COR15A, AT2G20030, JAG, ABCG42, AT5G52410, FRA8, AT3G15935, SIR, AT1G28307, AT1G20040, AT2G22807, TIP3;1, AT3G09100, AT2G13510, AT5G06610, AT1G54217, BGLU29, CPK23, AT3G58760, AT1G33607, AT3G24506, AT4G23870, AT5G42050, AT5G51420,
MURE, WCRKC1, AT5G46510, AT5G24040, SRS5, KAS III, FAR8, CYP94C1, MYB49, AT1G24580, TT2, AT1G28120, AT1G13930, AT3G27327, AT3G25960, RABC2b, CSN5A, UBC34, AT3G13670, AT3G48515, DTX35, AT4G19220, AT5G21105, NRT1.7, AT2G25770,
OMT1, AT3G21650, AT4G24700, AT1G74750, AtHB23, MEE57, AT3G19520, GRP-3, AT3G17570, ABCG12, AT3G06470, HAOX1, NAC3, RR16, AT1G28510, AT1G67700, AT3G30200, AT1G55615, MIR773a, PKT3, AT1G33050, AT4G21323, AT1G66475, AT4G32080, AT1G06700,
GRP2, AT1G07930, HMA2, TPK1, AT5G51530, SOB3, AT5G51845, LSH5, AT2G04795, AT5G61590, HB24, AT1G74360, AT4G35837, AT4G03916, AT3G27210, AT1G08800, AT3G60470, AT5G04500, AT2G11870, AT1G70810, AHP2, GATA12, AT5G57120, TRX3, AT3G57850,
AT1G64610, AT1G75970, AT5G37570, AT2G26750, AT2G26730, ATCTH, WRKY48, AT5G27230, AT4G26480, AT1G20657, AT1G53635, AT1G10650, KUF1, KTI1, AGL44, AT5G16890, AT5G50060, HAK5, DYL1, SPL12, AT1G49032, CPN60B, PP2-B6, AT5G40860, CRK16,
AT2G20465, AT1G76880, ARF13, AT4G03290, AT3G10974, AT5G45170, AT4G14240, UBP18, MAK10, AT1G22720, AT1G44180, AT1G73200, AT1G47410, XBAT32, DNF, AT1G17080, AT3G30843, AT5G47290, UGT72E2, AT4G15165, AT1G02770, AT3G30680, CHX11, AT3G16270, AT5G28143,
AT1G54790, AK-HSDH II, ddf2, MLP329, AT3G29570, FBS3, TGA7, DME, AT2G14095, AT5G55896, AT3G07320, GH9B12, ROF1, ERF5, AT3G27450, AT3G42794, AT3G22450, AT5G03995, AT4G00990, XTH33, AT4G32020, AT3G13590, OTP85, AT1G04650, AT1G75210,
AT2G32560, AT1G21695, AT3G50610, AT5G02580, AT1G02760, ROPGEF10, AT3G11591, PERK5, AT1G36300, MYB117, AT4G08370, AT3G42820, AT5G54661, AT3G31903, AT5G38340, YDA, HCF243, MOS4, AT3G56780, AT5G07572, AT2G18690, AT2G41710, MIR165a, AT4G21363, ELF4-L3,
AT1G07050, AT1G05840, AT1G50930, AT5G37445, AP1, AT3G30803, BAT1, AT1G26300, INT1, DRS1, AT5G29015, AT2G28940, AT3G14172, AT2G44770, AT3G14580, AT1G55045, AT3G43826, AT1G70040, AT3G14452, SRO1, AT2G46493, AT5G39330, AT1G20740, AT5G56260, AT2G21172,
GDU7, AT4G04296, ATRX, AT4G23860, AT4G12820, TIFY7, AT4G14350, AT1G61450, AT1G42710, AT4G04460, AT5G21280, AT4G31450, GSTU27, AT1G57740, AT3G09060, PDCB5, AT1G61590, AT4G11810, CB5-A, AT3G55420, AT4G36430, AT2G35382, AT4G06632, AT1G77090, AT2G47310,
MRE11, TBL13, ACR5, IGMT4, AT4G03940, AT1G31870, AT1G17255, MYB122, AT1G11900, AT2G16680, AT3G23390, AT3G04500, AT4G07706, AT2G41745, DAG1, FTRA1, MGDC, VTC2, AT1G70680, AT1G34070, AT5G53140, SLK1, AT5G46430, AT3G42886, AT4G28070,
AT3G44960, EMB3144, XRCC2, SUC9, AT2G36810, AT1G75600, CCR2, AT5G37080, MIR780, AT1G72240, THO2, AT3G17430, AT3G55860, AT2G17590, emb1688, GA1, AT1G28930, AT5G07135, AT5G20890, GAD5, AT1G22065, AT2G27090, AT3G30714, AT5G48175, AT3G45940,
AT1G51080, AT1G50220, AT1G69110, AT5G23490, AT5G44170, VOZ1, AT1G18900, AT5G11412, AT4G17100, CIA2, AT5G58410, TAS1C, AT1G09550, AT5G03880, GASA4, AT4G24340, NAC047, AT4G36470, AT1G77730, STM, PIP2;8, MIR167a, AT5G48385, AT1G67400, AT3G58250,
AT3G58060, MYB63, AT4G18850, BGAL7, AT2G34123, AT1G36030, AT2G31080, AT3G43870, CYP71B14, AT1G80170, MYB87, VCS, AT4G00467, AT3G26486, RR24, AT5G46130, AT1G55265, AT2G30840, AT3G25597, ZFP2, AT5G65850, AT3G24690, AAP6, AT4G00420, AT3G57280,
AT1G28720, SPL3, AT2G03470, ZFP3, AT5G38460, AT4G37660, AT5G43065, AT1G69860, AT5G51590, AT2G03915, AT4G03130, AT1G04280, ANAC026, AT2G11610, PSBY, AT3G60580, CDPK19, PCAP1, AT5G57400, LSH2, sks16, AT4G17660, AT4G28310, AT3G49520, AT1G50470,
AT5G65207, AT3G03920, AT4G26230, AT1G07560, AT5G63040, RSL1, AT1G04150, AMI1, AT2G09820, AT1G73350, GLN1.3, AT1G26250, EML3, AT1G74440, AT4G26542, PFK1, AT4G19430, AT4G28940, AT3G44700, AT1G22890, AT4G04980, PGSIP1, HAF2, AT1G48990, AT3G10460,
AT1G53070, ATM1, AT3G28120, EXLB1, AT3G09735, AT1G54430, AT1G24212, AT1G07300, AT1G18820, REV1, CLF, CHX17, AT5G63940, LPAT4, AT4G16444, AT5G28260, I-2, SINAT2, ZIP12, AT2G44800, AT3G19430, RGD3, PHB7, AT3G51370, WRKY11,
AT3G16660, AT1G48510, PEP, AT3G29634, AT3G29265, UGT84A4, AT4G19380, ACP3, emb1379, AT1G62835, AT4G25070, AT3G25725, AT2G40350, THE1, AT1G80380, AT1G60700, AT4G27250, DER2.2, UMAMIT8, AT1G57850, LCR75, PGPS2, AT4G11590, AT4G22940, SESA4,
AT1G10790, AT5G35331, AT5G58400, AT2G17110, EXO70G1, P5CS2, JAL22, AT5G04267, XTH6, AGL38, AT3G20030, AT2G46150, AT3G04920, AT5G40100, AT1G02740, AT2G20724, AT3G50720, AT2G07270, SBH2, AT1G80130, AIRP1, AT5G04250, TS1, CASP2, GGP1,
AT3G16590, AT1G21730, TEL1, MYB23, AT5G51180, GEX2, AT2G45990, AT5G55720, RUS5, NRPC2, BTI2, HA8, AT5G44970, AT5G09720, Plsp2A, PAR1, AT5G18250, AT1G78730, AT5G48500, IMK2, CP1, UMAMIT2, AT1G26976, TBL16, AT5G36000,
AT4G19730, ATCSLA09, NTRC, AT3G45253, SDN3, CYP702A1, ROH1, MEF29, DEAR2, MAD1, AT3G50764, AT4G38820, DRP4A, CYP708A2, AT5G59110, AT5G56060, LYK4, KLCR3, AT1G74460, COPT3, WAKL4, XTH19, AT5G19810, SOBIR1, AT2G45530,
AT5G45290, AT5G45190, AT4G30250, ARLA1D, AT2G44930, UPL5, AT5G01880, AT2G20560, MYB47, AOC4, AT4G37850, AT5G33303, AT1G18850, RPL21C, RSU1, AT3G30875, PKR2, ALY3, AT3G27800, DECOY, AT5G35965, AT5G12010, VAMP713, AT3G44605, AT3G44270,
AT3G44140, AT1G42210, IOS1, SYP31, AT3G28680, AT5G14480, AT5G06330, AT4G34550, AT1G11880, AT3G51730, AMR1, TOC33, WRKY59, AT1G48912, AT1G10040, AT4G14135, ETR2, AT2G42365, APT3, AT2G13463, COR15B, AT4G29450, AT4G22740, PLT2, IAA13,
LCR52, AT4G02170, AT1G52950, AT3G16070, AT3G44516, AT2G04090, AT2G38180, ENODL9, AT2G05350, AT3G52120, EM1, AT1G32950, AT1G72690, AT2G23960, MYB7, EXPA9, AT4G29990, CAM8, AT5G49950, GAUT7, AT4G00170, AT5G58595, AT2G38465, SNOR77, AT1G35190,
AT4G30880, AT1G41930, AT3G55710, DOF4.7, AT5G43530, MEO, CPC, AT3G28223, EME1B, AT5G37473, HB23, AT3G45965, AT2G43470, CPL1, AT1G13130, POK, AT3G06870, AT2G16690, BI1, AT4G01570, NAC061, AT5G11090, AT3G58020, AT5G41420, AT1G20320,
AT2G07320, AT3G55580, PRD3, SEH, ACA2, AT5G37940, AT2G29010, AT5G02240, AT5G17160, AT3G51560, GLR2.3, PUP18, BGLU40, AT3G13820, GA20OX1, AT5G39410, NRS/ER, AT5G33070, AT3G45410, ADR1-L1, HHP4, AT3G47080, AT1G09230, AT1G32570, OTLD1,
MYB70, CuAO1, FRK1, AT3G03000, AT5G02690, AT3G60647, AT5G32613, AT5G28310, AT1G14345, AT5G55550, NRP1, ATP-PRT2, PAP20, AT5G28463, NAC001, AT2G30710, XTH7, AT1G75190, CYP715A1, ESM1, AT4G13970, AAK6, AT5G47330, AT1G68920, AT5G46025,
TK1b, NAC058, AT4G02230, AT1G44080, AT4G30500, AT5G37030, LCR67, AT4G16140, AT2G46787, AT3G05470, IQD22, AT4G09950, AT3G20510, AT2G41790, SADHU8-1, AT3G26100, MYB40, AT3G51200, AT3G51440, AMY3, AT2G44710, GEM, AT2G32490, AT1G33590, AT1G44191,
BBX26, AT1G41870, EP1, AT2G30362, AT5G28698, WPP2, CYP87A2, AT1G55440, AT5G25200, AT4G16920, AT1G21090, PLDGAMMA2, AT4G36210, AT3G42763, AT3G02630, AT1G65481, MIR157c, TLP10, MIR166g, ATHM3, HB40, AT4G23110, AT5G26640, AT1G36130, AT4G39970,
AT5G33075, AT5G57785, AT3G19890, AT3G44713, AT3G07550, MAP1C, AT5G09270, AT4G30820, AT1G49490, AT1G48750, SAUR29, CYP707A2, PSB28, KAT2, AT1G74350, AT1G60690, NF-YA2, AT5G50150, EDA12, AT1G43005, AT5G11580, AT5G41494, AT5G06740, AT1G07160, AT1G24640,
RUG1, TBL34, AT3G55870, AT2G35250, AT5G01110, AT1G44510, AT3G19680, EMB3006, AFP3, AT4G31830, AT4G22470, IMPA-1, NAP12, AT5G27590, AT2G28680, AT1G66910, C/VIF2, UCNL, AT5G49180, AT1G43897, AT4G25550, IAA7, AT3G22770, AT4G31680, HEC2,
BOP2, AT4G12680, MYB105, AT2G39630, COR314-TM2, ABCC3, LHT7, AT5G17725, AT4G33985, KNAT6, AT1G75000, SAR2, EIL2, HAC1, CYP735A2, MYB73, ILR2, AGD2, DL1D, OCT2, AT4G04255, AT5G22990, AT1G80400, AT4G31330, AT1G67660,
AT2G18310, XTH32, WRKY38, BT1, OASC, AtATG18a, AT1G66210, DRP3A, AT1G60610, AT4G06750, BPM6, NHX8, AT5G35510, AT2G44920, CDR1, AT2G03972, AT4G25660, AT3G26561, AT5G24210, AAE17, ABCD1, AT2G16750, AT3G13340, AT2G42710, AT1G04430,
AT5G28885, AT1G03230, AT5G09670, AT5G11325, AT3G27540, FANCM, AT1G26580, MIOX1, AT5G64640, AT3G44170, AT2G45695, RHS13, AT2G14200, AT2G19140, bZIP3, AT1G57906, AT3G49300, AT2G46572, AT1G71695, GC1, ARF14, CHR18, SLO2, AT4G08025, AT5G17830,
AT4G16695, AT5G49152, AGL96, AT2G10340, GH9A4, CUC1, AT5G29807, AT3G43580, AT2G20625, AT1G49370, CALS1, AT1G56520, AT5G35180, AT3G56390, FP3, AT4G38890, AT3G25260, ACS, C/VIF1, Pol{lambda}, SNI1, AT5G60710, AT1G69130, AT1G51030, AT4G05594,
AT1G30920, AS2, AT4G15860, MOS14, AT2G28980, AT3G44765, CYP708A1, CYP706A1, AT5G53990, HAT3, HDT4, LCR25, AT3G05685, PAD2, AT3G29050, RAC2, AT2G42470, AT3G21170, AT4G08360, AT4G25170, BAG3, AT2G40070, UBQ3, AT4G15050, AT4G12670,
AT5G32621, ASA2, RL2, AT5G24352, AT1G43665, AT5G22890, RHA1, SHV2, AT4G09647, AT5G50361, AT1G69825, AT1G02990, SNRNP-G, AT1G15540, XERO1, UK/UPRT1, AT1G59800, RABG3E, GXM3, AT5G18500, VPS24.2, AT2G18162, AT3G27884, AT4G15970, AT4G10010,
AT5G67130, AT1G78476, AT3G60680, AT3G06770, AT4G36850, AT1G03150, AT5G37010, AT5G38840, AT5G37990, CYCA1;2, AT5G40270, AT4G11000, AT1G73325, MED19A, CYCB1;1, VAG2, AT3G13950, AT4G34270, AT2G26120, AT1G61350, AT5G23035, PAO5, AT3G52905, UMAMIT16-psi, UBC14,
AT1G70780, BGLU18, SNRK2.7, SPDS3, AT4G36640, AT1G43666, GSTF9, AT3G30745, AT5G17650, AT2G28150, AT2G18890, AT1G13310, AT1G14549, RS41, AT5G07940, HUB2, MIR2111b, NdhT, AT1G53060, AT5G39995, AT4G07940, PRA1.B2, PROPEP1, GRV2, GLTP1,
AT1G58055, AT4G29390, AT3G26000, AT1G25530, AMS, UGE3, AT4G30040, AT5G35475, AT2G14840, AT4G08555, AT3G43025, AT2G16610, AT4G35725, AT2G24130, AT4G19090, GulLO7, AT5G36290, AT1G65200, AT1G28375, CLV1, AT2G42900, scpl18, SAC3C, AT3G21475, AT3G13062,
AT4G33500, AT5G24318, AT1G52343, CHX6B, AT2G07620, PRA1.A1, AT4G14330, NSH3, AT1G50980, AT1G19310, AT1G22600, XBAT34, AT1G12870, COX10, AT1G02150, AT1G49210, OFP3, AT2G23672, LYK5, AT3G48030, RVE1, TFL1, TPS13, XBAT35, AT5G61200,
CYP71B4, IIL1, AT3G16710, AT3G24130, AT1G73570, GAPCP-1, AT4G19930, PAP12, VTI13, AT1G43770, ASE1, AT1G25300, LIS, AT3G05400, AT4G11040, PTAC4, DIM1A, CPK22, AT1G07920, AT3G28985, BIR6, AT4G17210, AT5G54145, AT5G34871, RHD4
